# 8-GERANYLOXY PSORALEN

Organism: Homo sapiens
Source: DGIdb

Targets (4):
- BACE1 (beta-secretase 1): DTC
- CYP3A4 (cytochrome P450 family 3 subfamily A member 4): DTC
- ALDH1A1 (aldehyde dehydrogenase 1 family member A1): DTC
- TDP1 (tyrosyl-DNA phosphodiesterase 1): DTC
